# REACTOME_ORGANIC_ANION_TRANSPORT_BY_SLCO_TRANSPORTERS

Organism: Mus musculus
Source: MSigDB 2026.2.Mm, Reactome pathways

Organic anion transport by SLCO transporters

Members (10):
Avp, Slc16a2, Slco1a4, Slco1b2, Slco1c1, Slco2a1, Slco2b1, Slco3a1, Slco4a1, Slco4c1

Exact source: R-MMU-879518
